Organism: Homo sapiens
Source: miEAA, miRTarBase mature

microRNAs (1):
hsa-miR-339-5p

microRNA set: TCTN3
